Gene list: up in robinette sorted
Species: Homo sapiens
Database: Enrichr library Enrichr Users Contributed Lists 2020
Set type: gene lists contributed by users
Resource: https://maayanlab.cloud/Enrichr

Genes (14):
- ABCG2 (ATP binding cassette subfamily G member 2 (JR blood group))
- ANKAR (ankyrin and armadillo repeat containing)
- ANXA10 (annexin A10)
- CD300C (CD300c molecule)
- CD55 (CD55 molecule (Cromer blood group))
- F3 (coagulation factor III, tissue factor)
- FOSL1 (FOS like 1, AP-1 transcription factor subunit)
- FTL (ferritin light chain)
- GIMAP6 (GTPase, IMAP family member 6)
- KCNK7 (potassium two pore domain channel subfamily K member 7)
- KLHDC9 (kelch domain containing 9)
- MDFI (MyoD family inhibitor)
- SSC5D (scavenger receptor cysteine rich family member with 5 domains)
- UIMC1 (ubiquitin interaction motif containing 1)
